Organism: Caenorhabditis elegans
Source: WormEnrichr library Coexpression Predicted GO Cellular Component 2018
Set type: genes predicted for the term from their co-expression with genes already linked to it

Genes (38):
act-2, ani-1, bub-3, cdk-1, cdl-1, ctf-4, cyk-4, drsh-1, dscc-1, dsh-2, efl-1, fzy-1, hcf-1, hcp-6, hsr-9, icp-1, isw-1, lex-1, lin-35, lin-53, lin-54, lin-65, mcm-3, mcm-4, nasp-2,
npp-10, orc-1, pcn-1, pig-1, plk-1, scc-1, spd-2, swsn-2.2, T19H12.2, tba-1, tim-1, ung-1, zen-4

Set: nuclear replisome (GO:0043601)
